Gene list: positive regulation of autophagy (GO:0010508)
Species: Caenorhabditis elegans
Database: WormEnrichr library Coexpression Predicted GO Biological Process 2018
Set type: genes predicted for the term from their co-expression with genes already linked to it

Genes (156):
cst-1, ina-1, cst-2, epi-1, let-526, plr-1, hst-3.2, sma-1, sdc-3, R03E9.2, shn-1, tbc-11, tlp-1, cwn-2, ceh-20, klc-2, syd-2, cfz-2, stau-1, nhr-25, cdr-3, vps-34, hid-1, sod-3, afd-1,
lrp-2, vav-1, frm-2, unc-83, syg-1, lin-10, unc-6, vab-23, ptp-3, atg-2, K11G12.6, acl-12, chd-3, dgn-1, daf-8, lam-2, gei-4, hlh-30, ced-11, dys-1, hrpa-2, unc-5, tag-196, cdc-25.2, C17C3.3,
sax-3, lrch-1, aex-3, dep-1, hlb-1, ZC190.4, tsp-21, ksr-1, lam-1, sor-1, unc-73, hsp-3, sma-9, abl-1, ebax-1, unc-44, cdh-4, jmjd-3.1, ttx-1, kal-1, zoo-1, cam-1, let-413, mab-20, jac-1,
sdn-1, gldi-4, lsy-2, dao-3, C56E6.2, ham-2, vab-3, prx-6, ain-2, toca-1, dsh-1, cls-3, sec-15, magi-1, kpc-1, coh-1, lrk-1, dpy-23, unc-130, dlg-1, wts-1, ten-1, mig-13, ddr-1, jmjc-1,
ogt-1, let-19, mec-8, dpy-27, unc-70, spc-1, lgl-1, madd-2, nhx-4, dpy-22, nsy-1, ceh-27, daf-3, pmk-1, syg-2, let-418, lin-59, ldb-1, mig-10, pkn-1, crb-1, amph-1, mig-15, egl-44, gid-2,
grdn-1, gba-3, lin-66, sek-1, sli-1, hmg-1.2, cnt-2, ags-3, ver-3, lin-17, dnj-7, ptrn-1, pix-1, sup-37, nhr-69, ceh-6, tbx-2, cht-1, C17H11.6, kin-32, unc-84, uggt-1, tap-1, rpm-1, plx-2,
puf-9, cbp-1, apa-2, pmk-3, sup-12, myrf-2
